GO term: pantetheine hydrolase activity
Species: Macaca mulatta
Database: Gene Ontology annotations
Description: Catalysis of the reaction: (R)-pantetheine + H2O = (R)-pantothenate + cysteamine.
Identifier: GO:0017159
Parent terms: is a hydrolase activity, acting on carbon-nitrogen (but not peptide) bonds, in linear amides
Aspect: molecular function
Evidence codes: IBA biological aspect of ancestor; IEA electronic annotation

Genes annotated directly (3):
- VNN3 (vanin 3): enables, IBA; IEA
- VNN2 (vanin 2): enables, IBA; IEA
- VNN1 (vanin 1): enables, IBA; IEA
